Transcription factor: ZNF705A (zinc finger protein 705A)
Species: Homo sapiens
Database: ChEA3, ARCHS4 co-expression library
Content: the 300 genes whose expression follows the factor's most closely across public RNA-seq samples

Co-expressed genes (300):
IGLJ5 CDADC1 POU5F1P7 COX5BP8 PACRG RPS28P1 ZNF705EP SRIP2 SRIP3 AP3B2 VN1R28P ITPRID1 ZNF705G EPHX4 ZNF285 FAUP2 TTC1 SPDYE6 ZNF705B DEFB109D FAM201B DEPDC1B ZNF471 GPR79P LEUTX
COX6B1P7 OR2C3 MTND4LP20 DEFB109B BMS1P7 ADGRE1 PRAMEF11 ZSCAN4 TMPRSS15 MBD3L2 SCAMP1 CECR7 SSU72L5 ZBTB45P1 RFPL1 DUXA PRAMEF25 ZNF705D OR2A1 C1DP4 SPATA31D4 PRAMEF4 SNAI1P1 SSU72L4 OR5BK1P
MBD3L3 TRGVB GGNBP2 FOXP1 KHDC1P1 PRAMEF5 CCDC179 LMOD1 MBD3L5 SPDYE5 CSPG4P11 PRAMEF14 ZSCAN5B GALNTL5 SPAM1 SPDYE21 SSU72L2 HCG22 SMURF2P1 CDK13 CIBAR2 FBXO15 RFPL4A DLGAP2 STRIP1
TRIM43B PRAMEF10 CYP46A1 PRAMEF2 PRELID3BP4 SPESP1 SSU72L6 KRT33A GLUD1P6 VPS11 PRAMEF28P PRAMEF33 HNRNPCL3 ZNF735 EFCAB3 PRAMEF1 CCDC180 KLK8 PRAMEF9 RFPL4AL1 PRAMEF15 SLC22A25 PKD1L3 CHCHD4P5 PRAMEF36P
PRAMEF20 OR10D4P BMS1P3 ZNF525 SPANXN2 PRAMEF8 ZNF670-ZNF695 DEFB109A TRIM51BP PDZK1P1 POLR1HASP C1DP2 SPTLC3 YTHDF3 PRAMEF12 ENPP7P4 FAM90A1 FAM90A2P KDM4E UBTFL3 SSU72L3 TRIM53AP PRAMEF13 FAM228B SPINK7
PRAMEF22 GOLGA8M SPDYE1 SKINT1L SPTLC1P1 PRAMEF7 FAM90A28P ZSCAN5C TRIM43 ZNF679 SIRPD CPA5 PCBP2 GXYLT1P4 MTERF1 PINK1 CCNA1 PFN1P3 CDIPTOSP FOXR1 DUXB TRIM51FP SIGLEC20P PDPK2P DDI1
PRSS51 TRIM53CP MTCO3P31 SPDYE8 CATIP NCOA4 DUXAP8 TPRX2 TOGARAM2 CLDN34 FAM90A27P PPP1R2 FAM25BP HMGN1P20 UBTFL5 BMS1P21 PRAMEF6 TNR ABCA9 TRIM49C CD99P1 IGHVIII-5-1 GRAMD4P2 PFN1P6 TRIM49
CSPG4P10 CYP4A26P PRAMEF26 FAM25A OR5BN2P CATSPERZ POLDIP2 PDZK1 TSPAN19 RFPL4B CCDC90B TSPY13P KIF6 TPRX1 TRIM49D2 ZFAT RBMXP2 PCMTD1P3 HNRNPCL1 AGAP4 LGALS9DP TNP1 SYNM HNRNPCL4 HTN3
TRIM49D1 ZNF727 LINC00674 ZNF37A ZNF736P2Y ASPA PRAMEF19 CCDC125 PCDH15 TPTE2P2 BMS1P17 FAM91A3P MTCO2P8 ZNF480 TRIM51 PARGP1 KRTAP5-2 RARB TMEM212 LARP7P4 CSPG4P13 RBM22P13 CSNK1G1 TUBA3D SPDYE11
HNRNPCL2 RFPL2 OR52K2 FRRS1L UBXN8 STOML1 OFD1P6Y MILR1 PDXDC1 OR2A42 LMNTD1 INSL6 BMS1P2 TRIM64FP CLSTN2 RGSL1 SPDYE9 PTCHD3P1 ZSCAN5DP FRG2EP CCDC200 SH2D3C NBPF3 KLF18 SULT1A3
HMCN2 NBPF1 TSSK1B ZP3RP NBDY BRDT GJA1P1 FAM91A1 SIAH1 TEX9 ACSM5P1 TNFRSF19 OR2Y1 OR3A3 ABHD16A ZNF512 RPL23AP53 CCDC196 KRTAP10-13P KHDRBS2 OR6F1 CALML3 PRM1 RPL30P16 SMIM2
ANKRD60 PRAMEF18 ACOT11 TEX13C UBTFL7 OR56B1 TRIM51CP ADAM20P1 ZIM3 KHDC1L NUPR2 KIZ KLF17 POTEC PARP4P3 GSTO2 SPATA31C1 CSPG4P5 PRSS58 LRRC37A6P GARIN4 NAA60 ADCY10P1 DEFB131A HYKK
